microRNA set: DNA rewinding (GO:0036292)
Species: Homo sapiens
Database: miEAA, GO Annotations indirect mature

microRNAs (8):
hsa-miR-193b-5p, hsa-miR-3170, hsa-miR-4662a-5p, hsa-miR-4676-5p, hsa-miR-575, hsa-miR-6855-5p, hsa-miR-6858-3p, hsa-miR-6890-5p
